Gene set: negative regulation of RNA biosynthetic process
Species: Homo sapiens
Database: Harmonizome dataset GO Biological Process Annotations 2025
Description: Any process that stops, prevents or reduces the frequency, rate or extent of RNA biosynthetic process. (Gene Ontology, GO_1902679)
Link: http://amigo.geneontology.org/amigo/term/GO:1902679
Set type: biological process
Association: gene-biological process associations from curated gene annotations
Measurement: association by literature curation

Genes (471):
ACTRT1, ADIPOQ, AHR, AICDA, ALX1, APOBEC3A_B, APOBEC3B, APOBEC3C, APOBEC3D, APOBEC3F, APOBEC3G, APOBEC3H, ARID4A, ARID5A, ARID5B, ASCL1, ATF5, ATF7IP, ATOH8, ATP8B1, ATXN1, BAHD1, BASP1, BCL3, BCL6,
BCL7A, BCLAF1, BCOR, BEND5, BHLHE40, BHLHE41, BIRC5, BMAL1, BMP2, BMP4, BMP7, BRCA1, BRD7, BRMS1L, BTAF1, CALCA, CALR, CAPN3, CBFA2T2, CBFA2T3, CBX3, CBX4, CBX5, CBY1, CCAR2,
CCDC85B, CD38, CDK5, CDK5R1, CDKN1B, CDKN1C, CDKN2A, CEBPA, CENPF, CHD3, CHD4, CHD8, CIART, CIC, CIITA, CIPC, CIRSR, CITED1, CITED2, CLOCK, CNOT7, COMMD7, CREB3L1, CREBZF, CRY1,
CRY2, CRYAB, CSF2, CTBP1, CTBP2, CTCF, CTNNB1, DAB2IP, DACH1, DAXX, DDIT3, DEAF1, DEDD2, DEPDC1, DKK3, DMAP1, DMBX1, DNMT3A, DNMT3L, DPEP2, DPEP3, E2F1, EED, EHMT1, EID1,
EID2, EID2B, ELF2, ELF3, ENO1, EPC1, EREG, ERN2, ESX1, EZH2, FCN3, FERD3L, FOXD1, FOXG1, FOXK1, FOXK2, FOXL2, FOXM1, FOXN3, FOXO1, FOXP1, FOXP2, FOXP3, FOXS1, GAS6,
GATA3, GATA6, GATAD2A, GATAD2B, GCLC, GFI1, GLI3, GLIS2, GMNN, GZF1, HAND1, HDAC1, HDAC10, HDAC2, HDAC3, HDAC5, HDAC6, HDAC9, HEXIM2, HEY1, HEY2, HEYL, HHEX, HIC2, HINFP,
HMBOX1, HMGA1, HMGA2, HMGB2, HMX1, HNF1A, HNRNPK, HNRNPL, HOXA7, HSPA8, ID1, ID2, ID3, ID4, IFI16, IFNA2, IFNG, IFNL1, IKZF1, IKZF4, IL4, ILF3, ING4, INPP5K, IRF1,
JPH2, JUN, KAT5, KAT6A, KAT6B, KAT8, KCTD1, KCTD15, KDM1A, KDM4A, KDM5C, KDM8, KHDRBS1, KLF10, KLF4, KMT5A, L3MBTL1, L3MBTL2, L3MBTL3, L3MBTL4, LANCL2, LDB2, LEF1, LHX1, LHX9,
LIMD1, LIMS1, LOC102724023, LOXL2, LOXL3, MAEL, MAGEL2, MAGI1, MAP3K10, MBD1, MBTD1, MDFI, MDFIC, MDFIC2, MDM2, MDM4, MECOM, MECP2, MEN1, MESP1, MIDEAS, MLXIPL, MSX2, MTA1, MTA2,
MTA3, MTERF3, MYB, MYBBP1A, NAB1, NACC1, NACC2, NCOR1, NCOR2, NDUFA13, NFIL3, NIBAN2, NKAP, NKRF, NKX2-1, NKX2-5, NKX3-1, NKX6-2, NMNAT1, NONO, NOTCH1, NPAS1, NR0B1, NR0B2, NR1D1,
NR1D2, NR1H2, NR1I2, NR2F2, NR3C1, NRG1, PA2G4, PARP1, PASD1, PATZ1, PAX2, PAX9, PBXIP1, PCGF6, PDCD4, PDGFB, PER1, PER2, PEX14, PFDN5, PHB1, PHB2, PHC1, PHC2, PHC3,
PHF12, PIAS4, PLCB1, PML, POU2F1, POU3F3, PPARD, PPARG, PPM1F, PRAME, PRDM11, PRDM16, PRDM5, PRICKLE1, PRMT2, PRMT6, PROX1, PSPC1, PTPRK, QARS1, RARA, RB1, RBAK-RBAKDN, RBBP4, RBBP7,
RBFOX2, RBM15, RBM15B, RBPJ, RCOR1, RCOR2, RCOR3, RELA, REST, RFX3, RING1, RIOX1, RIPPLY1, RLIM, RORB, RPS6KA5, RRP8, RSF1, RUNX1T1, RUNX2, SALL1, SAMD11, SAMD7, SAP18, SBNO2,
SCMH1, SCML1, SCML2, SCML4, SET, SETDB2, SFMBT1, SFMBT2, SFPQ, SFRP1, SFRP2, SHC1, SIN3A, SIRT1, SIRT2, SIX3, SIX4, SMAD2, SMAD4, SMARCA2, SMARCA4, SMARCC2, SMARCE1, SMIM29, SMURF2,
SNW1, SNX6, SOX13, SOX14, SOX18, SOX7, SOX8, SOX9, SP100, SP3, SPI1, SPINDOC, STRN3, SUDS3, SUMO1, SUMO4, SUV39H1, SUV39H2, TAF7, TBR1, TBX2, TBX20, TBX21, TBX22, TBX3,
TCEAL7, TCF7L2, TFAP2A, TFAP2B, TFAP4, TFDP2, TGFB1, THAP7, THRA, TIMELESS, TLE1, TLE2, TLE5, TMPRSS6, TNF, TNFRSF4, TNFSF4, TNP1, TP53, TP63, TRAF6, TRERF1, TRIB3, TRIM28, TRIM33,
TSC22D4, TSHZ3, TWIST1, TWIST2, UBE2I, UIMC1, VDR, VGLL4, WNT4, WNT5A, WT1, WWP1, WWP2, XCL1, XRCC5, XRCC6, YAF2, YWHAQ, ZBED6, ZBTB14, ZBTB16, ZBTB18, ZBTB21, ZBTB33, ZBTB38,
ZBTB4, ZBTB7A, ZC3H8, ZEB1, ZFPM2, ZFTA, ZGPAT, ZHX1, ZHX2, ZHX3, ZIC2, ZKSCAN3, ZMYM2, ZMYND11, ZMYND15, ZNF12, ZNF148, ZNF174, ZNF217, ZNF219, ZNF224, ZNF24, ZNF253, ZNF256, ZNF281,
ZNF282, ZNF318, ZNF350, ZNF396, ZNF397, ZNF423, ZNF425, ZNF438, ZNF503, ZNF540, ZNF541, ZNF568, ZNF639, ZNF658, ZNF703, ZNF706, ZNF746, ZNF777, ZNF827, ZP3, ZSCAN10
